InterPro Predicted Protein Domain Annotations
Organism: Homo sapiens
Source: Harmonizome
Protein domains predicted for gene products based on sequence similarity to known domain signatures

Natural killer cell receptor 2B4: CD244
NusG, N-terminal: SUPT5H
SMAGP family: SMAGP
DNA ligase 4: LIG4
Lysophosphatidic acid receptor EDG-4: LPAR2
Interleukin-17 family: IL17A, IL17B, IL17C, IL17D, IL17F, IL25
T-complex protein 1, beta subunit: CCT2
Sds3-like: BRMS1, BRMS1L, SUDS3
Catenin delta-1: CTNND1
Interleukin-4/interleukin-13, conserved site: IL13, IL4
Aspartate/homoserine dehydrogenase, NAD-binding: ASPDH
Sodium/potassium/calcium exchanger 2: SLC24A2
Alpha-haemoglobin stabilising protein: AHSP
Cell morphogenesis protein C-terminal: FRY, FRYL
Microtubule-actin cross-linking factor 1: MACF1
Lipid-binding serum glycoprotein, conserved site: BPI, BPIFC, CETP, LBP, PLTP
Mitogen-activated protein (MAP) kinase kinase kinase 8: MAP3K8
Glutathione synthase domain: GSS
Clathrin, heavy chain, linker: CLHC1
WHIM2 domain: BAZ1B, RSF1
Glycine receptor alpha2: GLRA2
cAMP-dependent transcription factor ATF-5: ATF5
Ribosomal protein S8: RPS15A
VEGF co-regulated chemokine 1: CXCL17
Cytokine IL-3/IL-5/GM-CSF receptor common beta chain: CSF2RB
Dihydroorotate dehydrogenase domain: DPYD
C-terminal domain of RIG-I: RIGI, DHX58, IFIH1
Ribosomal protein L28/L24: MRPL28
CTLH/CRA C-terminal to LisH motif domain: GID8, MAEA, RANBP10, RANBP9, RMND5A, RMND5B
CDP-alcohol phosphatidyltransferase: CDIPT, CEPT1, CHPT1, CRLS1, SELENOI
